KLF6
Homo sapiens, miEAA, miRTarBase mature

microRNAs (62):
hsa-miR-4774-3p hsa-miR-5011-5p hsa-miR-101-3p hsa-miR-152-3p hsa-miR-148a-3p hsa-miR-495-5p hsa-miR-4717-3p hsa-miR-454-3p hsa-miR-4524b-3p hsa-miR-1271-3p hsa-miR-181a-5p hsa-miR-550a-3-5p hsa-miR-548ah-5p hsa-miR-9-5p hsa-miR-142-5p hsa-miR-4423-5p hsa-miR-6830-3p hsa-miR-106a-5p hsa-miR-519d-3p hsa-miR-148b-3p hsa-miR-130b-3p hsa-miR-7-1-3p hsa-miR-7-2-3p hsa-miR-190a-3p hsa-miR-106b-5p
hsa-miR-1825 hsa-miR-4422 hsa-miR-15a-5p hsa-miR-4676-5p hsa-miR-550b-2-5p hsa-miR-129-5p hsa-miR-4295 hsa-miR-4738-3p hsa-miR-410-3p hsa-miR-181c-5p hsa-miR-511-5p hsa-miR-4796-3p hsa-miR-190a-5p hsa-miR-526b-3p hsa-miR-20b-5p hsa-miR-17-5p hsa-miR-301b-3p hsa-miR-1277-5p hsa-miR-6885-3p hsa-miR-4501 hsa-miR-124-3p hsa-miR-130a-3p hsa-miR-6835-3p hsa-miR-6867-5p hsa-miR-3609
hsa-miR-223-5p hsa-miR-4305 hsa-miR-340-5p hsa-miR-3666 hsa-miR-301a-3p hsa-miR-20a-5p hsa-miR-575 hsa-miR-190b-5p hsa-miR-550a-5p hsa-miR-93-5p hsa-miR-5590-3p hsa-miR-653-5p
